# ichthyosis

Organism: Caenorhabditis elegans
Source: Alliance of Genome Resources disease annotations
Evidence codes: IEA electronic annotation

A skin disease characterized by drying and scaling of skin with the accumulation of thick scales and cracks that may be painful or bleed.

Associated genes (7):
- abhd-5.1 (Abhydrolase domain-containing protein abhd-5.1): implicated via orthology, IEA based on ICT1 (Sce)
- abhd-5.2 (Abhydrolase domain-containing protein abhd-5.2): implicated via orthology, IEA based on ICT1 (Sce)
- acs-20 (long-chain-fatty-acid--CoA ligase): implicated via orthology, IEA based on SLC27A4 (Hsa)
- acs-22 (Very long-chain fatty acid transport protein;long-chain-fatty-acid--CoA ligase): implicated via orthology, IEA based on SLC27A4 (Hsa)
- ifc-1 (Intermediate filament protein ifc-1): implicated via orthology, IEA based on KRT2 (Hsa)
- ifc-2 (IF rod domain-containing protein;Intermediate Filament, C;Intermediate filament protein ifc-2): implicated via orthology, IEA based on KRT2 (Hsa)
- lid-1 (AB hydrolase-1 domain-containing protein;Abhydrolase domain-containing protein lid-1): implicated via orthology, IEA based on ICT1 (Sce)

Further genes annotated to more specific terms (42):
hyl-2, gba-4, hyl-1, ifb-2, acs-4, atgl-1, alh-4, ssu-1, lrp-2, xpd-1, stim-1, hsd-1, cpi-1, gba-1, gna-1, K08B4.7, sul-2, dhs-20, try-1, orai-1, mua-6, dhs-2, ifa-1, piga-1, alh-5,
ifa-3, hmp-2, ced-3, gna-2, gba-2, phdh-1, gba-3, pigl-1, dhs-16, drd-5, nipa-1, acs-17, Y56A3A.2, abt-2, cpi-2, dhcr-7, lipl-3

Identifier: DOID:1697
Synonyms: ichthyoses; non-syndromic ichthyosis; xeroderma; xerodermas
Parent terms: is a keratosis; is a Skin Abnormalities; is a Infant, Newborn, Diseases
Child terms with annotated genes: Stormorken syndrome (2); autosomal recessive congenital ichthyosis (26); bullous congenital ichthyosiform erythroderma (6); Neu-Laxova syndrome 1 (1); keratosis pilaris atrophicans (4); photosensitive trichothiodystrophy 1 (1); CHIME syndrome (1); Sjogren-Larsson syndrome (4); X-linked ichthyosis (1); ichthyosis vulgaris (1); epidermolytic hyperkeratosis (5); IFAP Syndrome (1)
